Organism: Mus musculus
Source: Gene Ontology annotations
Aspect: biological process
Evidence codes: IDA direct assay; IEA electronic annotation; IMP mutant phenotype; ISO sequence orthology

Genes annotated directly (13):
- Ext1 (exostosin glycosyltransferase 1): acts upstream of or within, IMP PMID:21743013
- Ndp (Norrie disease (pseudoglioma) (human)): acts upstream of or within, IDA PMID:29079753
- Tmem126a (transmembrane protein 126A): involved in, IEA; ISO
- Slc38a8 (solute carrier family 38, member 8): acts upstream of or within, IMP PMID:37862028
- Kcna2 (potassium voltage-gated channel, shaker-related subfamily, member 2): involved in, IEA
- Nav2 (neuron navigator 2): acts upstream of or within, IMP (results in development of optic nerve) PMID:15158073
- Rpl24 (ribosomal protein L24): acts upstream of or within, IMP PMID:9331275
- Pax2 (paired box 2): involved in, IMP PMID:8951055
- Tcirg1 (T cell, immune regulator 1, ATPase, H+ transporting, lysosomal V0 protein A3): acts upstream of or within, IMP PMID:20711468
- Lpar1 (lysophosphatidic acid receptor 1): involved in, IEA
- Kcnc1 (potassium voltage gated channel, Shaw-related subfamily, member 1): involved in, IEA
- Atoh7 (atonal bHLH transcription factor 7): acts upstream of or within, ISO
- Slc25a46 (solute carrier family 25, member 46): acts upstream of or within, IMP PMID:28934388

Further genes annotated to more specific terms (4):
Chrnb2, Ephb1, Ephb2, Gli3

GO term: optic nerve development
The process whose specific outcome is the progression of the optic nerve over time, from its formation to the mature structure. The sensory optic nerve originates from the bipolar cells of the retina and conducts visual information to the brainstem. The optic nerve exits the back of the eye in the orbit, enters the optic canal, and enters the central nervous system at the optic chiasm (crossing) where the nerve fibers become the optic tract just prior to entering the hindbrain.
Identifier: GO:0021554
Synonyms: cranial nerve 2 development; cranial nerve II development
Parent terms: is a cranial nerve development
Child terms with annotated genes: optic nerve morphogenesis (6); optic chiasma development (1)
